Organism: Homo sapiens
Source: miEAA, GO Annotations indirect mature

microRNAs (15):
hsa-miR-135b-3p, hsa-miR-148b-3p, hsa-miR-26b-5p, hsa-miR-331-5p, hsa-miR-34a-5p, hsa-miR-3613-3p, hsa-miR-370-3p, hsa-miR-374a-5p, hsa-miR-4282, hsa-miR-4678, hsa-miR-504-5p, hsa-miR-5681b, hsa-miR-5701, hsa-miR-607, hsa-miR-615-3p

microRNA set: negative regulation of peptidyl-serine phosphorylation of STAT protein (GO:0033140)
